GO term: phosphatidylinositol-3,4,5-trisphosphate 3-phosphatase activity
Species: Saccharomyces cerevisiae S288C
Database: Gene Ontology annotations
Description: Catalysis of the reaction: phosphatidylinositol-3,4,5-trisphosphate + H2O = phosphatidylinositol-4,5-bisphosphate + phosphate.
Identifier: GO:0016314
Synonyms: PI(3)P 3-phosphatase activity; PI(3,4,5)P3 3-phosphatase activity; PtdIns(3,4,5)P3 3-phosphatase activity
Parent terms: is a phosphatidylinositol trisphosphate phosphatase activity
Aspect: molecular function
Evidence codes: IBA biological aspect of ancestor; IEA electronic annotation

Genes annotated directly (1):
- TEP1 (putative phosphatidylinositol-3,4,5-trisphosphate 3-phosphatase): enables, IEA; IBA
